# ataxia-telangiectasia-like disorder 1

Organism: Caenorhabditis elegans
Source: Alliance of Genome Resources disease annotations
Evidence codes: IEA electronic annotation

An autosomal recessive cerebellar ataxia that is characterized clinically by progressive cerebellar degeneration resulting in ataxia and oculomotor apraxia and that has material basis in homozygous or compound heterozygous mutation in the MRE11A gene (MRE11) on chromosome 11q21.

Associated genes (1):
- mre-11 (Double-strand break repair protein mre-11): implicated via orthology, IEA based on MRE11 (Hsa), mre11 (Dme)

Identifier: DOID:0081384
Synonyms: ATLD1; MRE11-RELATED CONDITION
Parent terms: is a Ataxia Telangiectasia Like Disorder
